Organism: Mus musculus
Source: Alliance of Genome Resources disease annotations
Evidence codes: IEA electronic annotation; TAS traceable author statement

Associated genes (3):
- Il13 (interleukin 13): implicated via orthology, IEA based on IL13 (Hsa)
- Il5ra (interleukin 5 receptor, alpha): marker via orthology, IEA based on IL5RA (Hsa)
- Kit (Kit proto-oncogene receptor tyrosine kinase): implicated, TAS (Tg(Kit*D814V)3Roer) PMID:21148330; TAS (Tg(Kit*D814V)1Roer) PMID:21148330; TAS (Tg(Kit*D814V)2Roer) PMID:21148330 | implicated via orthology, IEA based on KIT (Hsa)

Further genes annotated to more specific terms (1):
- Asxl1 (ASXL transcriptional regulator 1)

Disease: mastocytosis
A heterogenous group of disorders characterized by the abnormal increase of MAST CELLS in only the skin (MASTOCYTOSIS, CUTANEOUS), in extracutaneous tissues involving multiple organs (MASTOCYTOSIS, SYSTEMIC), or in solid tumors (MASTOCYTOMA).
Identifier: DOID:350
Synonyms: Mast Cell Disease; Mast-Cell Diseases; mast cell hyperplasia; Mastocytoses
Parent terms: is a skin disease; is a Connective Tissue Neoplasms; is a leukocyte disease
Child terms with annotated genes: systemic mastocytosis (1)
